GO0006537 glutamate biosynthetic process
Mus musculus, miEAA, miRWalk GO mature

microRNAs (3):
mmu-miR-15a-5p mmu-miR-181a-5p mmu-miR-758-3p
